Organism: Mus musculus
Source: miEAA, miRTarBase mature

microRNAs (5):
mmu-miR-344d-3p, mmu-miR-124-3p, mmu-miR-410-3p, mmu-miR-1912-3p, mmu-miR-344e-3p

microRNA set: Tmem100
